Organism: Rattus norvegicus
Source: Gene Ontology annotations
Aspect: biological process
Evidence codes: IEA electronic annotation; ISO sequence orthology; ISS sequence or structural similarity

Genes annotated directly (2):
- Cep63 (centrosomal protein 63): involved in, ISS; ISO
- Plaa (phospholipase A2, activating protein): involved in, ISS; IEA; ISO

Genes annotated directly: involved in, ISO (4):
- Parp10 (poly (ADP-ribose) polymerase family, member 10)
- Mir138-2 (microRNA 138-2)
- Gps2 (G protein pathway suppressor 2)
- Mir138-1 (microRNA 138-1)

GO term: negative regulation of protein K63-linked ubiquitination
Any process that stops, prevents or reduces the frequency, rate or extent of protein K63-linked ubiquitination.
Identifier: GO:1900045
Synonyms: down regulation of protein K63-linked polyubiquitination; down-regulation of protein K63-linked polyubiquitination; downregulation of protein K63-linked polyubiquitination; inhibition of protein K63-linked polyubiquitination; negative regulation of protein K63-linked polyubiquitination
Parent terms: is a regulation of protein K63-linked ubiquitination; is a negative regulation of protein polyubiquitination
Regulates: negatively regulates protein K63-linked ubiquitination
